# oculocutaneous albinism type IA

Organism: Homo sapiens
Source: Rat Genome Database disease ontology annotations
Evidence codes: EXP inferred from experiment; IAGP association of genotype and phenotype; IDA direct assay; ISO sequence orthology

An oculocutaneous albinism that has material basis in an autosomal recessive null mutation of TYR on chromosome 11q14.3 with no residual protein activity.

Genes annotated directly (1):
- TYR (tyrosinase): EXP from CTD PMID:11781109; IAGP from ClinVar; IAGP from OMIM; 30 more | treatment, IDA PMID:19436266

Identifier: DOID:0070094
Synonyms: albinism 1; albinism I; ATN; OCA1; OCA1A; Oculocutaneous Albinism Type 1
Parent terms: is a Oculocutaneous Albinism Type I, Temperature-Sensitive
